LPHN1
Homo sapiens, miEAA, NPInter mature

microRNAs (15):
hsa-miR-129-2-3p, hsa-miR-1306-3p, hsa-miR-2110, hsa-miR-296-3p, hsa-miR-3120-3p, hsa-miR-3153, hsa-miR-3173-3p, hsa-miR-328-3p, hsa-miR-4271, hsa-miR-489-3p, hsa-miR-511-5p, hsa-miR-542-3p, hsa-miR-653-5p, hsa-miR-758-3p, hsa-miR-765
